Gene list: glucose metabolic process (GO:0006006)
Species: Danio rerio
Database: FishEnrichr library GO Biological Process 2018
Set type: genes annotated to a Gene Ontology biological process

Genes (20):
- pck1 (phosphoenolpyruvate carboxykinase 1 (soluble))
- gpib (glucose-6-phosphate isomerase b)
- g6pc1b (glucose-6-phosphatase catalytic subunit 1b)
- fbp2 (fructose-bisphosphatase 2)
- tpi1b (triosephosphate isomerase 1b)
- pgk1 (phosphoglycerate kinase 1)
- pgm5 (phosphoglucomutase 5)
- galm (galactose mutarotase)
- oma1 (OMA1 zinc metallopeptidase)
- g6pc1a.1 (glucose-6-phosphatase catalytic subunit 1a, tandem duplicate 1)
- tfap2b (transcription factor AP-2 beta)
- gpia (glucose-6-phosphate isomerase a)
- fbp1a (fructose-bisphosphatase 1a)
- dcxr (dicarbonyl and L-xylulose reductase)
- pgm1 (phosphoglucomutase 1)
- pck2 (phosphoenolpyruvate carboxykinase 2 (mitochondrial))
- gdpgp1 (GDP-D-glucose phosphorylase 1)
- tpi1a (triosephosphate isomerase 1a)
- fbp1b (fructose-bisphosphatase 1b)
- g6pc3 (glucose-6-phosphatase catalytic subunit 3)
